# Class I MHC mediated antigen processing & presentation

Organism: Rattus norvegicus
Source: Reactome, Enrichment Map gene sets
Note: members projected from human orthologs

Genes (336):
AABR07044308.1, Adrm1, Anapc1, Anapc10, Anapc13, Anapc2, Anapc4, Anapc5, Anapc7, Arel1, Arih2, Asb1, Asb11, Asb12, Asb13, Asb14, Asb15, Asb16, Asb17, Asb18, Asb4, Asb5, Asb6, Asb7, Asb8,
Asb9, Atg7, B2m, Blmh, Btbd1, Btbd6, Btrc, Calr, Canx, Cblb, Cbll1, Ccnf, Cd207, Cd36, Cdc16, Cdc20, Cdc23, Cdc26, Cdc27, Cdc34, Cul1, Cul2, Cul3, Cul5, Cul7,
Cyba, Cybb, Dcaf1, Det1, Dtx3l, Dzip3, Elob, Eloc, ENSRNOG00000064836, Erap1, Fbxl15, Fbxl16, Fbxl18, Fbxl19, Fbxl21, Fbxl3, Fbxl4, Fbxl5, Fbxl7, Fbxo10, Fbxo11, Fbxo15, Fbxo17, Fbxo2, Fbxo21,
Fbxo22, Fbxo27, Fbxo30, Fbxo31, Fbxo32, Fbxo4, Fbxo40, Fbxo41, Fbxo44, Fbxo6, Fbxo7, Fbxo9, Fbxw10, Fbxw11, Fbxw17, Fbxw2, Fbxw4, Fbxw5, Fbxw7, Fbxw8, Fbxw9, Fcgr1a, Fzr1, Gan, Glmn,
H2-m10.6l, Hace1, Hectd1, Hectd2, Hectd3, Hecw2, Herc1, Herc2, Herc3, Herc4, Herc6, Hspa5, Itch, Itgav, Itgb5, Kbtbd7, Kbtbd8, Kctd6, Kctd7, Keap1, Klhl11, Klhl13, Klhl2, Klhl20, Klhl21,
Klhl22, Klhl25, Klhl3, Klhl41, Klhl5, Lmo7, Lnpep, Lnx1, Lonrf1, Lrr1, Lrrc41, Lrsam1, Ltn1, Mex3c, Mgrn1, Mib2, Mkrn1, Mrc1, Mrc2, Mylip, Ncf1, Ncf2, Ncf4, Nedd4, Nedd4l,
Npepps, Pdia3, Pja1, Pja2, Prkn, Psma1, Psma2, Psma3, Psma4, Psma5, Psma6, Psma7, Psmb1, Psmb10, Psmb2, Psmb3, Psmb4, Psmb5, Psmb6, Psmb6l1, Psmb7, Psmb8, Psmb9, Psmc1, Psmc2,
Psmc3, Psmc4, Psmc5, Psmc6, Psmd1, Psmd11, Psmd12, Psmd13, Psmd14, Psmd2, Psmd3, Psmd6, Psmd7, Psmd8, Psme1, Psme2, Rbbp6, Rbck1, Rbx1, Rchy1, Rnf111, Rnf114, Rnf115, Rnf123, Rnf126,
Rnf130, Rnf138, Rnf14, Rnf144b, Rnf182, Rnf19a, Rnf19b, Rnf213, Rnf217, Rnf220, Rnf25, Rnf34, Rnf4, Rnf41, Rnf6, Rnf7, Rps27a, RT1-A-ps, RT1-CE1, RT1-CE10, RT1-CE14, RT1-CE16, RT1-CE2, Rt1-ec3, RT1-M1-2,
RT1-M1-4, RT1-M1-5, RT1-M10-ps1, RT1-M10-ps5, RT1-M2, RT1-M3-1, RT1-M5, RT1-N3, RT1-O1l1, RT1-S3, Sar1b, Sec13, Sec22b, Sec23a, Sec24a, Sec24b, Sec24c, Sec24d, Sec31a, Sh3rf1, Siah1, Siah2, Skp1, Skp2, Smurf1,
Smurf2, Snap23, Socs1, Socs3, Spsb1, Spsb2, Spsb4, Stub1, Stx4, Tap1, Tap2, Tapbp, Thop1, Tpp2, Traf7, Traip, Trim11, Trim21, Trim32, Trim36, Trim37, Trim39, Trim41, Trim50, Trim63,
Trim69, Trim71, Trim9, Trip12, Uba1, Uba3, Uba5, Uba6, Uba7, Ubac1, Ubb, Ubbl1, Ubc, Ube2a, Ube2b, Ube2c, Ube2d1, Ube2d2, Ube2d3, Ube2e1, Ube2e2, Ube2e3, Ube2f, Ube2g1, Ube2g2,
Ube2h, Ube2j1, Ube2j2, Ube2k, Ube2l3, Ube2l6, Ube2m, Ube2o, Ube2q1, Ube2q2, Ube2r2, Ube2s, Ube2u, Ube2v1l1, Ube2v2, Ube2w, Ube2z, Ube3a, Ube3b, Ube3c, Ube3d, Ube4a, Ubox5, Ubr1, Ubr2,
Ubr4, Ufl1, Unkl, Vamp3, Vamp8, Vhl, Wsb1, Wwp1, Zbtb16, Znrf1, Znrf2

Identifier: 10185133
